Rio Bravo virus core protein C
Homo sapiens, Enrichr library Virus-Host PPI P-HIPSTer 2020

Set type: human proteins that interact, or are predicted to interact, with a virus or viral protein
Resource: http://phipster.org/

Genes (34):
YWHAZ, NKX2-1, YWHAE, APP, PKNOX2, PSMD1, DUX4L6, VARS1, CLTC, YWHAQ, HSPA4, CREB3L1, CUL1, RPL13, ESR1, DUX4L2, RAD23B, STAT3, TCERG1, KCNG1, CBL, DUX4L4, DUX4L7, RAC1, NCOR1,
DUX4L9, CDC42, DUX4, CTNNB1, DUX4L5, DUX4L3, ACTN1, ZNF263, MSN
